HUPT3
Homo sapiens, Harmonizome dataset CCLE Cell Line Gene Expression Profiles

Set type: cell line
Association: gene-cell line associations by differential expression of gene across cell lines
Measurement: gene expression by microarray

High expression (187):
MARCHF10, COG1, FTSJ3, TACO1, TLK2, PSMC5, POLG2, HCG4, VPS29, CEP95, GPN3, OR10H1, DCAF7, MTNAP1, ICAM2, RILPL1, ARL14, SNRNP35, ALKBH2, TCHP, ANAPC7, LRRC37A3, SMARCD2, CYB561, AACS,
SH2D3A, VCF1, HLA-G, CCDC47, DDX42, DDX55, TEX2, PPP1CC, EIF2B1, MUCL3, KRT19P2, CDC37, DLG5, CELA2B, DHX37, LY6G5C, ZNF165, H2AC17, SART3, POLR3A, TANC2, MELK, NELFE, TRIM39, DENR,
TMEM126B, CSNK2B, DHX16, TREML1, VPS33A, NFKBIL1, FICD, PPIF, PPP1R36, FAM216A, LOC100129104, TICAM1, TCAM1P, AKAP3, H2BC17, ABCF1, GTF2H4, TIMM29, SACK1A, PPTC7, NOC4L, NEDD8, MILR1, SFTA2, CCDC68,
ADAM18, UBE3B, FGF5, CNGA1, TRBV10-2, ZFP57, PPP1R11, C8orf76, PSMD12, CYSRT1, IGLV1-40, TRIM27, VARS2, HOOK2, DCAF4L1, TUBG1, EREG, C19orf53, CLIC1, LOC339568, UNG, H2AC16, KNOP1, STUB1, SERP2,
CNIH1, TRIM26, ARHGEF39, KAT2A, IL33R, ESM1, KMT5A, MYO19, PHF20L1, CXCL5, NT5C3B, ANTKMT, ELOA, OR8B8, TAF2, GPRC5B, RABGGTA, TRIP10, MLNR, HINT2, OGFOD2, OR2B6, PNPO, B3GALT5-AS1, LRRC59,
SLC25A39, NDUFV3, GAMT, C6orf47, SLC44A4, IGLV3-1, TBKBP1, ZNF503-AS1, STXBP2, TNNC2, GET3, NANOS3, RNF39, GDA, PPP1R1C, DDI1, POMGNT2, DHDH, CTSE, NRM, MST1R, HTR6, ADK, SLC30A8, PIK3C2G,
RFX1, ACE, GLTP, SCAND3, KCNS1, ERN1, RSRC2, SMURF2, SLC35B1, DERL1, FLJ30679, WWC2-AS2, SLC25A22, RPL27A, HLA-F-AS1, PIN1, MDN1, WNT3, EEF1A2, CLPP, TRIM15, DNAJB1, CREB3, SMCP, CACNA1S,
C1orf116, NCOR2, SORCS3, ZNF865, DAPK1, SERPINA2, SYNJ2BP, SLIRP-OT1, FAHD1, DDX5, TMEM51-AS1, PHF19

Low expression (259):
NARF, KCTD2, QPCTL, SLC35E3, TAB1, SHOC2, DDX17, LSM14A, SLC15A4, DPY19L3, ATP5MC2, SIRT1, TIPRL, PCDHB8, RAB5B, ZNF318, CNOT2, CDK19, NUFIP2, EXOC4, CSNK1D, UNK, EP300, PRPSAP1, COX15,
CUL2, ANKRD34C, LOC100130964, LOC283038, SSH2, C8orf34, FAM204A, IFT122, ZIM3, XPOT, RBMX, PAFAH1B1, TMEM94, MFSD11, HYOU1, GRB2, DACT1, OGA, COP1, JOSD1, SCAF8, EXOC2, RHOT1, RXRB, ARMC1,
CDPF1, CAND1, PDK1, DDX50, TMEM230, KAT14, DIP2B, SLC25A3, SERTAD3, BRD1, GP1BA, PYM1, CRKL, MTG1, RUFY2, GPATCH1, DAZAP2, HCST, FUBP1, WSB1, CNPY3, DMRTC2, LOC100506834, MED20, CCNY,
IVNS1ABP, TAOK1, JMJD6, ATF1, ZNF507, ZNF619, ERCC1, MARF1, RSKR, RAB28, ATP6V1B2, SNRNP48, POLH, ADH7, STT3A, H3C7, SLC1A4, PREP, UBR2, HPS4, MYG1, LEMD3, ARID3A, ACAD8, ZNF706,
HNRNPH3, FRS3, DOK6, OARD1, ACTR6, C11orf40, TBK1, CALCB, LONRF1, WDR37, EEF1AKMT2, DHX33, COPS5, ASB17, GGA1, KCMF1, CSNK1E, TNRC6B, CUTC, PPP1R12A, ANAPC11, MED29, HSD11B1, BTRC, TEKT3,
RCOR3, MON2, NUP85, ADAM1A, GPR137B, MARCHF5, DHTKD1, TAF11, E2F3, RUBCNL, LOC145694, LIG3, PSENEN, SHPRH, ATXN10, RTL10, DNAJC14, ZNF780A, IFNA2, BICRAL, UBE2QL1, FBXO30, CYBC1, RECQL5, SOCS7,
CASC2, PRKAG1, RANBP9, YEATS4, TBCC, BBIP1, C6orf89, RPA1, ST13, USF2, CEBPG, ATG101, P2RX3, TPM3, LINC02877, PSMD8, KIN, TUBE1, IRGM, TBP, MRPS18A, TULP4, NAALAD2, DVL3, LZTS2,
ERMARD, MPPED2, SPINK6, FBXO46, FAM110B, LETMD1, NSFL1C, HSF5, CDK2, TRPC5, AKIRIN2, EXOC7, NREP, BBOX1, WAC, UBE4A, SMARCD1, FOCAD, EIF4ENIF1, BTAF1, KIR2DL1, CTBP1, CCAR2, UBE2U, FAABTP,
KIZ, SOSTDC1, IGSF11-AS1, TET1, GZMA, LOC100505782, PDE7A, EEF1A1, HIF1AN, TBCB, CAMTA2, LOC401463, LRRC40, MNT, ZC3H10, BUB3, GGA3, CEP164, LINC00470, XRN2, UBE2N, CYP4Z2P, UBE2O, UGT1A8, C4orf54,
MTFR1, PDZD2, SEC23IP, COL21A1, RBX1, SELENOO, RNGTT, PFDN5, MTMR2, TRIM9, KCTD20, ACOX1, COPZ1, TCEAL2, PRDM13, TFIP11, SENP1, ZFP14, SLC2A2, SCAF11, CSRNP2, CHRDL1, KATNA1, CILK1, LAP3,
EGR2, PCK1, TMEM232, HOOK3, CFAP161, FOXK2, ECH1, ARFGEF1, EIF2S2
